endoplasmic reticulum-Golgi intermediate compartment
Rattus norvegicus, Gene Ontology annotations

A complex system of membrane-bounded compartments located between endoplasmic reticulum (ER) and the Golgi complex, with a distinctive membrane protein composition; involved in ER-to-Golgi and Golgi-to-ER transport.

Identifier: GO:0005793
Synonyms: EGTC; endoplasmic reticulum-Golgi transport container; ER-Golgi intermediate compartment; ER-Golgi transport container; ERGIC; pre-Golgi intermediate compartment
Parent terms: is a intracellular membrane-bounded organelle; part of cytoplasm
Child terms with annotated genes: endoplasmic reticulum-Golgi intermediate compartment membrane (51)
Aspect: cellular component
Evidence codes: EXP inferred from experiment; IBA biological aspect of ancestor; IDA direct assay; IEA electronic annotation; ISO sequence orthology; ISS sequence or structural similarity; TAS traceable author statement

Genes annotated directly (20):
- Atp2a1 (ATPase sarcoplasmic/endoplasmic reticulum Ca2+ transporting 1): located in, ISS
- Dicer1 (dicer 1 ribonuclease III): located in, IDA PMID:17888888
- Ftcd (formimidoyltransferase cyclodeaminase): located in, IDA PMID:9837973
- Lman1 (lectin, mannose-binding, 1): is active in, IBA | located in, TAS PMID:11850423; IDA PMID:16257008; IDA PMID:19474315; IEA; 1 more
- Lman1l (lectin, mannose-binding, 1 like): is active in, IBA | located in, IEA
- Lrpap1 (LDL receptor related protein associated protein 1): is active in, IBA | located in, ISS; IEA; ISO
- Mtmr6 (myotubularin related protein 6): located in, EXP PMID:23188820; IEA; ISO
- Pdia6 (protein disulfide isomerase family A, member 6): located in, TAS PMID:7876340; ISO
- Slc35c2 (solute carrier family 35 member C2): is active in, IBA | located in, IDA PMID:20837470; IEA; ISO
- Stk17b (serine/threonine kinase 17b): located in, EXP PMID:11481038; IEA
- Stx17 (syntaxin 17): located in, IDA PMID:21545355; IEA; ISO
- Tmed10 (transmembrane p24 trafficking protein 10): is active in, IBA | located in, IDA PMID:9914165; ISO
- Tmed2 (transmembrane p24 trafficking protein 2): is active in, IBA | located in, ISS; ISO
- Tmed3 (transmembrane p24 trafficking protein 3): is active in, IBA | located in, ISS; IEA; ISO
- Tmed5 (transmembrane p24 trafficking protein 5): is active in, IBA | located in, ISS; ISO
- Tmed7 (transmembrane p24 trafficking protein 7): is active in, IBA | located in, ISS; ISO
- Trappc12 (trafficking protein particle complex subunit 12): colocalizes with, IEA | located in, IEA; ISO
- Trappc2b (trafficking protein particle complex 2B): located in, ISS; IEA
- Uggt1 (UDP-glucose glycoprotein glucosyltransferase 1): located in, IDA PMID:11535823; IEA; ISO
- Yif1b (Yip1 interacting factor homolog B, membrane trafficking protein): is active in, IBA | located in, IDA PMID:18685031; IDA PMID:26077767; ISO

Genes annotated directly: located in, IEA (10):
AABR07035218.1, Azin2, Chp1, Hmgb1, Hmgb1l2, Ldc1, LOC134483981, LOC134485624, Mcfd2, Mppe1

Genes annotated directly: located in, IEA; ISO (16):
- Cnih4 (cornichon family member 4)
- Ecpas (Ecm29 proteasome adaptor and scaffold)
- Ergic2 (ERGIC and golgi 2)
- Ergic3 (ERGIC and golgi 3)
- Gbf1 (golgi brefeldin A resistant guanine nucleotide exchange factor 1)
- Inpp5b (inositol polyphosphate-5-phosphatase B)
- Ist1 (IST1 factor associated with ESCRT-III)
- Man1a1 (mannosidase, alpha, class 1A, member 1)
- P4hb (prolyl 4-hydroxylase subunit beta)
- Prom1 (prominin 1)
- Rab6b (RAB6B, member RAS oncogene family)
- Rgmb (repulsive guidance molecule BMP co-receptor b)
- Trappc2 (trafficking protein particle complex subunit 2)
- Trip11 (thyroid hormone receptor interactor 11)
- Vma22 (vacuolar ATPase assembly factor VMA22)
- Yipf7 (Yip1 domain family, member 7)

Genes annotated directly: is active in, IBA (9):
Mgat4b, Tmed6, Copg1, Tmed11, ENSRNOG00000069701, Tmed4, Mgat4a, Copg2, Lman2l

Genes annotated directly: located in, ISO (23):
- Erp44 (endoplasmic reticulum protein 44)
- Rab1b (RAB1B, member RAS oncogene family)
- Sec22b (SEC22 homolog B, vesicle trafficking protein)
- Anpep (alanyl aminopeptidase, membrane)
- Nat8b (N-acetyltransferase 8B)
- Rer1 (retention in endoplasmic reticulum sorting receptor 1)
- Kdelr1 (KDEL endoplasmic reticulum protein retention receptor 1)
- Whamm (WASP homolog associated with actin, golgi membranes and microtubules)
- Ergic1 (endoplasmic reticulum-golgi intermediate compartment 1)
- Surf4 (surfeit 4)
- Gnpnat1 (glucosamine-phosphate N-acetyltransferase 1)
- Rab37 (RAB37, member RAS oncogene family)
- Fn1 (fibronectin 1)
- Tmem203 (transmembrane protein 203)
- Serpinh1 (serpin family H member 1)
- Golga3 (golgin A3)
- Hspa5 (heat shock protein family A (Hsp70) member 5)
- Myo18a (myosin XVIIIa)
- Smo (smoothened, frizzled class receptor)
- Pals1 (protein associated with LIN7 1, MAGUK p55 family member)
- Mydgf (myeloid-derived growth factor)
- Ca4 (carbonic anhydrase 4)
- Nat8 (N-acetyltransferase 8)

Genes annotated directly: located in, ISS; IEA; ISO (4):
- Cln8 (CLN8, transmembrane ER and ERGIC protein)
- Copb1 (coat protein complex I subunit beta 1)
- Ptpn2 (protein tyrosine phosphatase, non-receptor type 2)
- Scyl1 (SCY1 like pseudokinase 1)

Genes annotated directly: is active in, IBA | located in, IEA; ISO (4):
Lman2, Mgat4d, Tmed9, Yif1a

Genes annotated directly: is active in, IBA | located in, ISO (4):
Golgb1, Nucb1, Nucb2, Tmed1

Further genes annotated to more specific terms (23):
Vmp1, Aspscr1, Prrg4, Rab43, Robo1, Vps13b, Piezo1, Sppl3, Bcap31, Atp6ap1, Stx5, Plpp3, Rab2a, Sting1, Tm6sf2, Osbpl9, Atp6ap1l, Vma12, Osbpl10, Lamp5, Vma21, Gorasp1, Golga2
